Organism: Homo sapiens
Source: Human Phenotype Ontology gene annotations

Genes with this phenotype in their diseases (2):
- LRP5 (LDL receptor related protein 5): Endosteal hyperostosis, Worth type (ORPHA:2790, very frequent); autosomal dominant osteosclerosis, Worth type (OMIM:144750)
- LRRK1 (leucine rich repeat kinase 1): osteosclerotic metaphyseal dysplasia (OMIM:615198)

Phenotype: Clavicular sclerosis
An increase in bone density within the clavicle.
Identifier: HP:0100923
Synonyms: Increased bone density in collarbone; Osteosclerosis of the clavicle
Parent terms: is a Abnormal clavicle morphology; is a Increased bone mineral density
